Transcription factor: Rfx3 (regulatory factor X, 3 (influences HLA class II expression))
Species: Mus musculus
Database: TransmiR v3, ChIP-seq

Level 1: binding at a predicted promoter (71):
mmu-let-7e, mmu-mir-8095, mmu-mir-12206, mmu-mir-9b-3, mmu-mir-6934, mmu-mir-99b, mmu-mir-125a, mmu-mir-3095, mmu-mir-24-1, mmu-mir-5112, mmu-mir-7023, mmu-mir-212, mmu-mir-7048, mmu-mir-7084, mmu-mir-339, mmu-mir-3960, mmu-mir-219a-1, mmu-mir-106b, mmu-mir-9768, mmu-mir-1224, mmu-mir-702, mmu-mir-23b, mmu-mir-681, mmu-mir-3971, mmu-mir-425,
mmu-mir-93, mmu-mir-7011, mmu-mir-7001, mmu-mir-1942, mmu-mir-6399, mmu-mir-7016, mmu-mir-3086, mmu-mir-338, mmu-mir-1271, mmu-mir-7059, mmu-mir-3103, mmu-mir-5104b, mmu-mir-7240, mmu-mir-670, mmu-mir-6546, mmu-mir-350, mmu-mir-191, mmu-mir-330, mmu-mir-5620, mmu-mir-5126, mmu-mir-7077, mmu-mir-6345, mmu-mir-6902, mmu-mir-935, mmu-mir-2861,
mmu-mir-1970b, mmu-mir-3104, mmu-mir-132, mmu-mir-101c, mmu-mir-7055, mmu-mir-5621, mmu-mir-1970c, mmu-mir-5136, mmu-mir-25, mmu-mir-135a-2, mmu-mir-344-2, mmu-mir-6997, mmu-mir-27b, mmu-mir-12195, mmu-mir-6369, mmu-mir-7664, mmu-mir-129-2, mmu-mir-5100, mmu-mir-7047, mmu-mir-3083, mmu-mir-7078

Level 2: binding at a promoter supported by high-throughput data (63):
mmu-mir-7070 mmu-mir-207 mmu-mir-30d mmu-mir-872 mmu-mir-3077 mmu-mir-6970 mmu-mir-6966 mmu-mir-7665 mmu-mir-30e mmu-mir-692-1 mmu-mir-3618 mmu-mir-3473e mmu-mir-1947 mmu-mir-760 mmu-mir-874 mmu-mir-6926 mmu-mir-6912 mmu-mir-1950 mmu-mir-8090 mmu-mir-6952 mmu-mir-6933 mmu-mir-26b mmu-mir-9769 mmu-mir-7672 mmu-mir-7231
mmu-mir-7000 mmu-mir-3088 mmu-mir-148b mmu-mir-6984 mmu-mir-7118 mmu-mir-5619 mmu-mir-129-1 mmu-mir-6982 mmu-mir-6898 mmu-mir-92b mmu-mir-30c-1 mmu-mir-7220 mmu-mir-6905 mmu-mir-709 mmu-mir-7049 mmu-mir-3069 mmu-mir-7670 mmu-mir-6929 mmu-mir-6371 mmu-mir-7045 mmu-mir-8094 mmu-mir-219c mmu-mir-7052 mmu-mir-7068 mmu-mir-7666
mmu-mir-671 mmu-mir-7087 mmu-mir-7663 mmu-mir-7675 mmu-mir-6971 mmu-mir-7a-2 mmu-mir-3473d mmu-mir-1306 mmu-mir-6975 mmu-mir-6903 mmu-mir-7064 mmu-mir-7028 mmu-mir-3099
